Set: PMC3441782 F7
Species: Homo sapiens
Database: Enrichr library PFOCR Pathways 2023
Study: PMC3441782
Set type: genes read from a pathway figure of a published paper
Resource: https://pfocr.wikipathways.org/

Genes (9):
CDC20, CDK2, E2F4, F12, MAL, MIB2, PCNA, RAD21, SKP2
